# inviable after spore germination, without cell division, normal septum morphology

Organism: Schizosaccharomyces pombe
Source: PomBase single-locus phenotype annotations

A phenotype in which a spore germinates to produce an inviable cell that does not divide, and that has a septum with normal size, shape, or structure.

Genes whose perturbation gives this phenotype (1):
- imp1 (importin alpha family nuclear import signal receptor adaptor Imp1): imp1delta (deletion, microscopy) PMID:15116432

Identifier: FYPO:0004117
Synonyms: inviable after spore germination, undivided cell, normal septum morphology; inviable after spore germination, without cell division, normal septum formation; inviable following spore germination, without cell division, normal septum morphology; inviable germinated spore, without cell division, normal septum morphology; lethal after spore germination, without cell division, normal septum morphology
Parent terms: is a inviable after spore germination, without cell division; is a normal septum morphology
